Disease: vulva squamous cell carcinoma
Species: Xenopus tropicalis
Database: Alliance of Genome Resources disease annotations
Description: A vulva carcinoma and has material basis in squamous cells and is located in the epidermis of the vulvar tissue.
Identifier: DOID:2101
Synonyms: squamous cell carcinoma of vulva; vulvar epidermoid carcinoma; vulvar squamous cell carcinoma
Parent terms: is a vulva carcinoma; is a squamous cell carcinoma
Evidence codes: IEA electronic annotation

Associated genes (4):
- cdc25a (cell division cycle 25A): marker via orthology, IEA based on CDC25A (Hsa)
- cdc25b (cell division cycle 25B): marker via orthology, IEA based on CDC25B (Hsa)
- cdc25c (cell division cycle 25C): marker via orthology, IEA based on CDC25C (Hsa)
- ywhaq (tyrosine 3-monooxygenase/tryptophan 5-monooxygenase activation protein theta): implicated via orthology, IEA based on SFN (Hsa)
